microRNA set: positive regulation of cardiac muscle cell apoptotic process (GO:0010666)
Species: Mus musculus
Database: miEAA, GO Annotations indirect mature

microRNAs (118):
mmu-miR-466m-5p, mmu-miR-499-5p, mmu-miR-148a-3p, mmu-miR-144-3p, mmu-miR-1933-3p, mmu-miR-377-3p, mmu-miR-214-3p, mmu-miR-301a-3p, mmu-miR-335-5p, mmu-miR-466l-3p, mmu-miR-466f-5p, mmu-miR-211-5p, mmu-miR-17-5p, mmu-miR-568, mmu-miR-664-3p, mmu-miR-122-5p, mmu-miR-509-5p, mmu-miR-297a-5p, mmu-miR-3098-5p, mmu-miR-148b-3p, mmu-miR-23b-3p, mmu-miR-343, mmu-miR-15a-5p, mmu-miR-466g, mmu-miR-27a-3p,
mmu-miR-669i, mmu-miR-203-3p, mmu-miR-384-3p, mmu-miR-362-5p, mmu-miR-149-5p, mmu-miR-466h-5p, mmu-miR-210-5p, mmu-miR-205-5p, mmu-miR-3473d, mmu-miR-448-3p, mmu-miR-466i-3p, mmu-miR-687, mmu-miR-291b-5p, mmu-miR-27b-3p, mmu-miR-344d-3p, mmu-miR-26b-5p, mmu-miR-152-3p, mmu-miR-23a-3p, mmu-miR-34b-5p, mmu-miR-204-5p, mmu-miR-340-5p, mmu-miR-26a-5p, mmu-miR-486a-5p, mmu-miR-124-3p, mmu-miR-3572-3p,
mmu-miR-23a-5p, mmu-miR-145a-5p, mmu-miR-434-3p, mmu-miR-20a-5p, mmu-miR-301b-3p, mmu-miR-466f-3p, mmu-miR-374b-5p, mmu-miR-138-5p, mmu-miR-129-1-3p, mmu-miR-453, mmu-miR-3473a, mmu-miR-18a-5p, mmu-miR-181c-5p, mmu-miR-669m-5p, mmu-miR-146a-5p, mmu-miR-181b-5p, mmu-miR-1264-3p, mmu-miR-24-3p, mmu-miR-335-3p, mmu-let-7b-5p, mmu-miR-3066-5p, mmu-miR-344e-3p, mmu-miR-291a-5p, mmu-miR-465c-3p, mmu-miR-574-5p,
mmu-miR-758-3p, mmu-miR-221-3p, mmu-miR-146b-5p, mmu-miR-329-3p, mmu-miR-465b-3p, mmu-miR-673-5p, mmu-miR-1955-3p, mmu-miR-143-3p, mmu-miR-181d-5p, mmu-miR-3062-5p, mmu-miR-362-3p, mmu-miR-466j, mmu-miR-216a-5p, mmu-miR-3074-1-3p, mmu-miR-365-3p, mmu-miR-1193-3p, mmu-miR-465a-3p, mmu-miR-324-3p, mmu-miR-467f, mmu-miR-696, mmu-miR-342-3p, mmu-miR-466q, mmu-miR-129-2-3p, mmu-miR-21a-5p, mmu-miR-217-5p,
mmu-miR-541-5p, mmu-miR-136-5p, mmu-miR-19a-3p, mmu-miR-30e-5p, mmu-miR-146a-3p, mmu-miR-674-5p, mmu-miR-669f-3p, mmu-miR-181a-5p, mmu-miR-128-3p, mmu-miR-7b-5p, mmu-miR-669k-3p, mmu-miR-369-3p, mmu-miR-19b-3p, mmu-miR-669h-3p, mmu-miR-494-3p, mmu-miR-410-3p, mmu-miR-590-3p, mmu-miR-669j
